Organism: Homo sapiens
Source: ChEA3 tissue library, colon
Content: genes co-expressed with the factor in samples of this tissue

Co-expressed genes (300):
ZNF200, SCLY, CMSS1, ZNF16, PPP1R27, RNFT2, CCDC157, SPACA9, C12orf76, MOCS3, ZNF543, TMEM145, METTL2B, FEM1A, CHAF1B, MTND1P10, KLF2P4, AC156455.2, SLC27A5, MYCBPAP, TUBD1, ZNF670-ZNF695, TFAP4, ABCB9, OTUD6A,
RAD51C, KIAA2012, MTRFR, ZNF557, DHODH, PCDHA10, AP1M1, ZNF7, NANOG, LYRM7, IFT22, ALG11, MEIOC, RP11-74M13.4, ZNF669, TRIM73, PATE4, FAM221B, DEPDC4, CMC2, PAAF1, METTL22, EFCAB12, FBXL18, TBC1D24,
CCDC150, SFXN2, C17orf75, GEMIN6, SAG, PGBD4, HAUS8, SKA1, NPHP1, FCF1, EFCAB10, LYRM4, DOCK8-AS1, KCNG4, SRCIN1, ATP8B3, ZNF620, C1orf167, NME7, CFAP74, CIMIP5, CRX, ZNF554, CWF19L1, LRRTM4,
ANKLE1, ZNF382, ZNF835, TCF23, POLR1G, CHST12, SEC14L6, P2RX5-TAX1BP3, TRAPPC2, ZNF850, RP11-111M22.2, MMACHC, C12orf60, AC092933.4, HHLA1, TRIM72, MPLKIP, PCDHB9, CRB1, RP11-586D19.1, CCDC90B, CEP89, FAM221A, CYP3A43, HINFP,
RP11-58E21.1, CA6, LINC02210, SVOP, SPATA33, NKAP, RPGRIP1L, DNTTIP2, RHD, WDR31, AUNIP, RAET1E, ZNF383, MCPH1, ZNF19, DRC8, ZNF713, PDZD7, PROSER3, CCDC144CP, OLAH, CHEK2, AC110926.4, KCNA7, ACP7,
METTL6, LRRC10, CCDC40, SLC29A4, LRRC49, CA5B, PTCD1, DDX19A, C2orf81, ABRAXAS1, FOXL2NB, MLANA, ZSCAN5A, TMEM116, ZC3H8, PCBD2, MAS1, LA16C-431H6.6, ZNHIT3, ZBTB8B, CTD-2311M21.2, CFAP92, CRYBB2P1, PCDHGA6, NPAP1,
IZUMO1, UTP11, HNRNPA1P54, XRCC2, PNPLA1, MRPL42, ZNF426, PCLAF, NOX5, CATSPERG, ACSM6, SEC14L4, NCMAP, USP9YP3, CCNB3P1, HAUS3, TRDMT1, ACTR3B, TSPAN10, PRSS40A, SLC36A3, IGFL4, STK33, TCTN2, NPFFR1,
TERB1, CTB-167G5.6, SYT12, CYP1A2, ZNF766, POLN, CCDC122, FAM153CP, ZBTB3, CEACAM22P, ACBD7, RBM28, GPR83, RP11-169L17.3, FAM120C, PRSS27, ISG20L2, ZNF774, TYRO3, STMND1, WTIP, RP5-1198O20.5, NQO2, FRRS1L, ZNF765,
ZNF365, ZSCAN2, TTC34, DNAL1, CA5A, SLC35E3, RP11-44F14.1, RP5-1063M23.3, ZNF891, TSPAN19, MTO1, YWHAQP5, DBF4B, WDR12, USP8, RCN2, SLC35D4, TTC7B, RP11-307A17.2, THAP6, CDIN1, RAD1, ADGRD2, MOK, ZFP42,
SSTR2, ZNF555, C5AR2, KLRD1, FAM227A, RP11-570L14.1, SKINT1L, KIF6, TMEM192, BEND2, SPC24, ZNF583, ZNF8, RIPPLY3, ZNF527, GTF2IP7, ACOXL, ASB18, PRR19, PNLIPRP1, MYLK3, PPIAL4G, PKD1L2, SCAI, RP5-1000K24.2,
MDS2, ZNF114, OLA1P3, COG8, FTO, CCDC27, RP11-231P20.2, MTHFD2P1, RPLP0P2, MORN3, ACSL6, ZYG11A, IRAK1BP1, ATXN3, TPM3P9, RAD51D, METTL8, CFAP157, CFAP107, ZNF667, PLEKHD1, SCD5, KCTD19, CCDC38, CYB5R5,
ST8SIA5, XPNPEP3, INO80C, MORN1, AL023806.1, FAM228B, GINS4, HNRNPA1P40, CREG2, TRMT9B, FBXO27, OLA1P2, CRYZL1, TMEM213, DRC3, MCF2L2, CD300LG, ZDHHC15, ZNG1C, SNX22, SMIM8, ZNF26, HAP1, CPT1C, CFAP251

Transcription factor: ZNF526 (zinc finger protein 526)
